# Colorectal cancer childhood

Organism: Homo sapiens
Source: Enrichr library Rare Diseases GeneRIF Gene Lists
Set type: genes associated with a disease
Resource: https://www.ncbi.nlm.nih.gov/gene/about-generif

Genes (37):
NAT1, MSH6, BRCA1, FH, TP53, MTHFR, PTEN, PMS2, SMAD4, CTNNB1, CCND1, CYP2W1, POLE, FEN1, MIR194-1, HDAC8, DICER1, CDKN2A, MLH1, STK11, MSH2, PHF6, FANCC, BMPR1A, MYC,
IRAK2, THBS1, STAT3, POLD1, NAT2, BMF, BMPR2, APC, MC4R, BLM, IL7R, BRCA2
